# Lymphoblastoid BTO:0000773 X126.126 HM58.GM12878

Organism: Homo sapiens
Source: Enrichr library ProteomicsDB 2020
Set type: proteins with high abundance in a cell line or tissue by mass spectrometry
Resource: https://www.proteomicsdb.org/

Genes (146):
ADAT1 AHDC1 AIG1 ARHGAP39 ARHGDIB ATF2 ATF3 ATRIP BABAM1 BARD1 BASP1 BAX BCOR BIRC2 CASZ1 CBFA2T2 CD19 CD22 CD300A CD53 CD74 CD86 CENPE CIAPIN1 CNBP
CSPP1 CYB561D2 DEK DNTTIP1 DTD2 EFHD1 EIF4B EPC1 EVI5 EVL EWSR1 EXOSC8 FAAP100 FBXO11 FCER1G FCER2 FGD2 FKBP5 GPR108 GTF2IRD1 HGF HLA-DQB1 HLA-DRA HLA-DRB4 HLA-G
HM13 HMGN1 HUWE1 ICAM1 ICMT IDH3B IGHG1 IGHV1-2 IGKC IL18R1 ITGB8 KDM6A LAMTOR3 LARP6 LATS1 LCP1 LMTK2 LSP1 LYAR LYST MANSC1 MIX23 MKNK2 MRPL50 MRPL52
MTDH MTF2 NCALD NDEL1 NDUFA7 NDUFB3 NHP2 NPC1L1 NUP54 PACSIN2 PAFAH1B1 PHF12 PHF21A PHPT1 PISD PLCG2 PLXNA2 POLI POLR2L QTMAN RAB35 RAB5B RANBP3 REST RGL2
RHOA RPE RSRC2 RYBP SAFB SENP6 SEPTIN7 SHARPIN SIK2 SLC12A6 SNRPA SNRPC SNX14 SREBF2 SRP19 SRSF8 SSB STARD13 STARD7 TADA3 TAF15 TBC1D22A TBX3 TIGAR TIPRL
TMEM115 TMEM50B TMOD1 TNRC18 TNRC6C TPCN1 TRAF1 TRAF4 TRERF1 TTC21B UBA52 UBE2L6 UBFD1 UBLCP1 USP40 VASP WDR75 WDR89 YIF1A ZBTB2 ZCRB1
